GO term: negative regulation of cell migration involved in sprouting angiogenesis
Species: Xenopus tropicalis
Database: Gene Ontology annotations
Description: Any process that decreases the frequency, rate or extent of cell migration involved in sprouting angiogenesis. Cell migration involved in sprouting angiogenesis is the orderly movement of endothelial cells into the extracellular matrix in order to form new blood vessels contributing to the process of sprouting angiogenesis.
Identifier: GO:0090051
Parent terms: is a negative regulation of blood vessel endothelial cell migration; is a regulation of cell migration involved in sprouting angiogenesis
Regulates: negatively regulates cell migration involved in sprouting angiogenesis
Aspect: biological process
Evidence codes: IBA biological aspect of ancestor

Genes annotated directly (1):
- mmrn1 (multimerin 1): involved in, IBA
